Organism: Homo sapiens
Source: Harmonizome dataset Rummagene Transcription Factor Associations 2026
Set type: transcription factor
Association: gene-transcription factor associations from automated text-mining of biomedical literature
Measurement: association by text-mining

Genes (30):
IL4R, PAFAH1B1, SLC38A9, ERI3, HAUS2, MRPS10, RMC1, PRCC, KLHL23, IDH3B, PIN1, TIPRL, FYN, PRKACB, MLKL, NACC1, STK38, MTMR6, VGLL4, NFKB1, LAMTOR4, DPAGT1, TAF10, MYRF, ARHGAP11A,
MICAL2, PRELID3B, ACOT7, DDX56, PPP3CB

Gene set: PMC12103066-FEBS-292-2688-s001.pdf-208-SOX12_SOX12
Study: PMC12103066
